hydroxychloroquine
Homo sapiens, DrugCentral

Targets (15):
- CHRM2 (cholinergic receptor muscarinic 2): pKi 5.979; gpcr
- HBA1 (hemoglobin subunit alpha 1): secreted
- CHRM4 (cholinergic receptor muscarinic 4): pKi 5.26; gpcr
- ADRA2B (adrenoceptor alpha 2B): pKi 4.14; gpcr
- CHRM5 (cholinergic receptor muscarinic 5): pKi 4.7; gpcr
- CHRM1 (cholinergic receptor muscarinic 1): pKi 4.81; gpcr
- ADRA2C (adrenoceptor alpha 2C): pKi 4.8; gpcr
- SIGMAR1 (sigma receptor chaperone 1): pKi 6.9; membrane receptor
- TMEM97 (transmembrane protein 97): pKi 6; enzyme
- TLR7 (toll like receptor 7): antagonist; mechanism of action; pIC50 5.56; membrane receptor
- ADRA2A (adrenoceptor alpha 2A): pKi 5.19; gpcr
- KCNH2 (potassium voltage-gated channel subfamily H member 2): ion channel
- ADRA1D (adrenoceptor alpha 1D): pKi 5.63; gpcr
- CHRM3 (cholinergic receptor muscarinic 3): pKi 5.32; gpcr
- TLR9 (toll like receptor 9): antagonist; mechanism of action; pIC50 7.1; membrane receptor
